Organism: Drosophila melanogaster
Source: Gene Ontology annotations
Aspect: biological process
Evidence codes: IGI genetic interaction; IMP mutant phenotype

Genes annotated directly (7):
- gig (gigas): involved in, IMP PMID:23878397
- PRAS40 (Proline-rich Akt substrate 40 kDa): involved in, IGI with gig PMID:23878397
- Ptp10D (Protein tyrosine phosphatase 10D): involved in, IGI with Ptp4E PMID:23213447
- Ptp4E (Protein tyrosine phosphatase 4E): involved in, IGI with Ptp10D PMID:23213447
- Ptp61F (Protein tyrosine phosphatase 61F): involved in, IGI with Pvf2 PMID:28544778
- RasGAP1 (Ras GTPase activating protein 1): involved in, IGI with Ras85D PMID:19216764; IMP PMID:21297578
- Tsc1 (Tsc1): involved in, IMP PMID:23878397

GO term: negative regulation of vascular endothelial growth factor receptor signaling pathway
Any process that stops, prevents, or reduces the frequency, rate or extent of vascular endothelial growth factor receptor signaling pathway activity.
Identifier: GO:0030948
Synonyms: down regulation of vascular endothelial growth factor receptor signaling pathway; down-regulation of vascular endothelial growth factor receptor signaling pathway; downregulation of vascular endothelial growth factor receptor signaling pathway; negative regulation of vascular endothelial growth factor receptor signalling pathway; negative regulation of VEGF receptor signaling pathway; negative regulation of VEGF receptor signalling pathway
Parent terms: is a negative regulation of signal transduction; is a regulation of vascular endothelial growth factor receptor signaling pathway; is a negative regulation of cellular response to growth factor stimulus
Regulates: negatively regulates vascular endothelial growth factor receptor signaling pathway
